GO term: dolichol-linked oligosaccharide biosynthetic process
Species: Candida tropicalis MYA-3404
Database: Gene Ontology annotations
Description: The chemical reactions and pathways resulting in the formation of dolichol-linked oligosaccharide, usually by a stepwise addition of glycosyl chains to endoplasmic reticulum membrane-bound dolichol-P.
Identifier: GO:0006488
Synonyms: dolichol-linked oligosaccharide anabolism; dolichol-linked oligosaccharide biosynthesis; dolichol-linked oligosaccharide formation; dolichol-linked oligosaccharide synthesis; N-linked glycan precursor biosynthesis; N-linked glycan precursor biosynthetic process
Parent terms: is a carbohydrate derivative biosynthetic process; part of protein N-linked glycosylation
Aspect: biological process
Evidence codes: IEA electronic annotation

Genes annotated directly (3):
- DPM1 (dolichyl-phosphate beta-D-mannosyltransferase): acts upstream of or within, IEA
- DPM2 (Dpm2p): acts upstream of or within, IEA
- DPM3 (Dpm3p): acts upstream of or within, IEA
